clear cell renal cell carcinoma
Drosophila melanogaster, Alliance of Genome Resources disease annotations

A renal cell carcinoma that has material basis in cells that appear very pale or clear when examined under microscope.

Identifier: DOID:4467
Synonyms: ccRCC; clear cell carcinoma of kidney; clear cell kidney carcinoma; clear cell RCC; conventional (Clear cell) renal cell carcinoma; conventional renal cell carcinoma
Parent terms: is a renal cell carcinoma
Evidence codes: IEA electronic annotation

Associated genes (27):
- GATAd (GATAd): marker via orthology, IEA based on GATA1 (Hsa)
- srp (serpent): marker via orthology, IEA based on GATA1 (Hsa)
- ATPsynC (ATP synthase, subunit C): marker via orthology, IEA based on ATP5MC2 (Hsa)
- CG7560 (uncharacterized protein): implicated via orthology, IEA based on MTHFR (Hsa)
- grn (grain): marker via orthology, IEA based on GATA2 (Hsa)
- Hph (HIF prolyl hydroxylase): marker via orthology, IEA based on EGLN3 (Hsa)
- CG1894 (uncharacterized protein): marker via orthology, IEA based on KAT8 (Hsa)
- Myc (Myc): marker via orthology, IEA based on MYC (Hsa)
- p53 (p53): marker via orthology, IEA based on TP53 (Hsa)
- Set2 (SET domain containing 2): implicated via orthology, IEA based on SETD2 (Hsa)
- nej (nejire): marker via orthology, IEA based on EP300 (Hsa)
- ATPsynB (ATP synthase, subunit B): marker via orthology, IEA based on ATP5PB (Hsa)
- mbt (mushroom bodies tiny): implicated via orthology, IEA based on PAK6 (Hsa) | marker via orthology, IEA based on PAK4 (Hsa)
- Pvf1 (PDGF- and VEGF-related factor 1): marker via orthology, IEA based on PDGFB (Hsa)
- smal (smoke alarm): marker via orthology, IEA based on DDR1 (Hsa)
- B52 (B52): marker via orthology, IEA based on SRSF4 (Hsa), SRSF6 (Hsa)
- mof (males absent on the first): marker via orthology, IEA based on KAT8 (Hsa)
- SF2 (Splicing factor 2): marker via orthology, IEA based on SRSF1 (Hsa)
- mei-P26 (meiotic P26): marker via orthology, IEA based on PML (Hsa)
- InR (Insulin-like receptor): implicated via orthology, IEA based on IGF1R (Hsa)
- x16 (x16 splicing factor): marker via orthology, IEA based on SRSF7 (Hsa)
- Ddr (Discoidin domain receptor): marker via orthology, IEA based on DDR1 (Hsa)
- IscU (Iron-sulfur cluster assembly enzyme): marker via orthology, IEA based on ISCU (Hsa)
- SC35 (SR family splicing factor SC35): marker via orthology, IEA based on SRSF2 (Hsa)
- Vhl (von Hippel-Lindau): implicated via orthology, IEA based on vhl (Dre), vhl-1 (Cel)
- ATPsynO (ATP synthase, oligomycin sensitivity conferring protein): marker via orthology, IEA based on ATP5PO (Hsa)
- Snr1 (Snf5-related 1): marker via orthology, IEA based on SMARCB1 (Hsa)
